isoleucine transmembrane transport
Candida dubliniensis CD36, Gene Ontology annotations

The directed movement of isoleucine across a membrane by means of some agent such as a transporter or a pore.

Identifier: GO:1903714
Parent terms: is a amino acid transmembrane transport; is a isoleucine transport; is a carboxylic acid transmembrane transport
Aspect: biological process
Evidence codes: IEA electronic annotation

Genes annotated directly (1):
- CD36_43440 (uncharacterized protein): acts upstream of or within, IEA
